# negative regulation of interferon-beta production

Organism: Homo sapiens
Source: Harmonizome dataset GO Biological Process Annotations
Set type: biological process
Association: gene-biological process associations from curated gene annotations
Measurement: association by literature curation

Any process that stops, prevents, or reduces the frequency, rate, or extent of interferon-beta production. (Gene Ontology, GO_0032688)

Genes (9):
- CACTIN (cactin, spliceosome C complex subunit)
- IFT54 (intraflagellar transport 54)
- IRF3 (interferon regulatory factor 3)
- LILRB1 (leukocyte immunoglobulin like receptor B1)
- NLRX1 (NLR family member X1)
- PPM1B (protein phosphatase, Mg2+/Mn2+ dependent 1B)
- PYCARD (PYD and CARD domain containing)
- REL (REL proto-oncogene, NF-kB subunit)
- RELB (RELB proto-oncogene, NF-kB subunit)

Link: http://amigo.geneontology.org/amigo/term/GO:0032688
